# dynein axonemal particle

Organism: Homo sapiens
Source: Gene Ontology annotations
Aspect: cellular component
Evidence codes: EXP inferred from experiment; IBA biological aspect of ancestor; IDA direct assay; IEA electronic annotation; ISS sequence or structural similarity

An aggregation of axonemal dyneins, their specific assembly factors, and broadly-acting chaperones that is located in the cytoplasm.

Genes annotated directly (5):
- DNAAF5 (dynein axonemal assembly factor 5): is active in, IBA | located in, EXP PMID:23040496; EXP PMID:25232951; ISS; IEA
- DNAAF8 (dynein axonemal assembly factor 8): is active in, IBA | located in, IDA PMID:33263282; IEA
- DNAI1 (dynein axonemal intermediate chain 1): located in, EXP PMID:33263282; IEA
- DYNLT2B (dynein light chain Tctex-type 2B): located in, IEA
- SPAG1 (sperm associated antigen 1): located in, IEA

Genes annotated directly: located in, ISS; IEA (15):
DNAAF3, ZMYND10, STIP1, DNAI4, RUVBL1, DNAAF10, NME9, HSP90AB1, DNAI2, DNAAF2, DNAAF11, RUVBL2, DNALI1, WDR18, DNAAF4

Identifier: GO:0120293
Parent terms: is a intracellular membraneless organelle; part of cytoplasm
